Gene list: rhabdoid
Species: Homo sapiens
Database: Harmonizome dataset GeneRIF Biological Term Annotations
Set type: biological term
Association: gene-biological term associations from literature-supported statements describing functions of genes
Measurement: association by literature curation

Genes (19):
PDGFRA TP53 LIN28A GPC3 PIK3CA NRAS ABL1 CLDN6 ID1 EZH2 CNTNAP2 SMARCA2 CDKN2A ERG CDKN2B SALL4 SMARCB1 BIN1 AIFM1
